# ZNF439 (zinc finger protein 439)

Organism: Homo sapiens
Source: ChEA3 tissue library, cervix
Content: genes co-expressed with the factor in samples of this tissue

Co-expressed genes (300):
ZNF726, COL9A1, CELP, ZNF829, GUSBP5, DYNC2LI1, PADI4, OLA1P2, POLN, RSPH3, ZNF677, TLR7, PTPN7, C6orf141, ZNF540, LRRC37A5P, SLC30A8, ZNF432, GDF5-AS1, CRCP, HERC2P8, ZNF20, RP11-648O15.1, HERC2P5, RP11-302B13.1,
MYL10, GFRAL, GP2, RP11-231P20.6, BHMT, KNG1, EXD1, TAF8, RP4-673D20.3, NBEAP1, FREM2, AC098614.2, PPP1R14BP2, ZIM3, SLC36A2, CYCSP35, NOTO, SNX29P2, RP11-229P13.2, RP11-457M11.6, AC092933.4, WDR93, OR7E21P, RP11-262D11.2, RAC1P4,
AC126365.1, SNX18P14, ATP12A, XXBAC-BCX105G6.12, ZIC4, SPTSSB, MYH4, RBMXP2, RP1-140J1.4, CH17-125A10.1, DMGDH, TRIM69, KRTAP5-4, MYH13, AC068044.1, MCHR2, HNRNPABP1, KRT8P24, FAM197Y2, KRT18P51, CCDC60, RP11-417N10.5, ZNF250, SUN3, HNRNPA1P43,
PPIAP13, RPS11P6, UGT2A1, TBXA2R, RP11-805F19.4, HAVCR1, RP11-74M13.4, DZANK1, SULT2A1, DSCAM, GNGT1, CTD-2349B8.1, DEPDC4, SLC39A5, LGALS14, SNX18P12, ZNF487, PMCHL2, CLCN3P1, SLC19A3, SKA2P1, BDKRB1, GLYATL2, NOS2P3, NOXO1,
CA5A, CEP112, NRROS, LRRC43, AIRIM, SUCLG2P4, PDE1B, GOLGA2P9, NPM1P27, COX18, CTB-134H23.3, RGS11, ZFP2, RASL10A, C2, VSIG1, RAMP3, TEKT3, TUBA5P, CPAMD8, SHANK2, OTUD6A, ABCC13, ATP1A4, PRORY,
AMD1P4, GFRA1, LAMB4, INSL3, FAM180A, GSTT4, WFDC11, CCDC144NL, ILDR1, RNF223, EEF1A1P5, RP11-153M7.3, EPHA10, COL28A1, AS3MT, AC138517.6, RP3-499B10.3, RAB36, P2RX2, SYT5, ZNF101, RELN, ZNF875, TBC1D27P, AL354828.2,
RP13-198D9.4, USP9Y, IQCN, NSG1, ZNF716, TTLL10, NLGN4Y, CFAP107, ZNF99, NRL, PCP4, RP11-58E21.1, RP11-553P9.1, RP11-542C16.2, OPA3, DMC1, RPL12P42, RP11-2I17.1, CFAP299, RP11-756P10.3, CLN8, KRT8P18, IFT22, LLNLF-173C4.1, SMIM22,
TMC1, BCAS1, GPR4, SHH, ZNF461, AC145141.1, NPAP1P2, IPO5P1, RP11-1016B18.1, AC136289.1, CCDC28A-AS1, LY6G5C, KCNG4, SVIP, CCDC24, CTC-429P9.4, AC027612.3, AC074019.2, DTWD2, SEPTIN14, LRMDA, MTFMT, GNRHR2, KCNJ16, CDC5L,
CNTNAP2, FSD1, SSTR2, GTF2IRD2P1, KRT8P11, AC004076.7, CTB-50L17.14, KANK3, DCC, NAP1L1P1, AC000089.3, CYP2B6, LRRTM4, CCDC27, ILKAP, WDR17, BCAS4, PANO1, FHIT, AC009967.3, SRP72P2, TSPAN19, ZSWIM7, POU5F1B, KCNA7,
TRAPPC4, GAL3ST4, FANCD2OS, RPLP0P2, MBD5, AP006285.1, AP006285.2, HMGB1P39, HMGN2P3, PCDHA9, TMEM86A, GABPB2, PKNOX1, MTND1P10, RPH3A, MAGEB10, DNM1P46, CLUL1, GRAMD4P3, CCL16, RP11-597D13.7, AGXT, NIBAN3, FBXL18, PCDHGA8,
ZNF114, IL17RE, AC006486.9, PPM1D, TNFSF14, TFF1, ARHGAP42P4, RP5-1000K24.2, TBC1D22A, LMX1B, GTPBP10, C1orf50, UGT1A1, GREB1, PLEKHM1P1, TIPE3, ACSBG1, SLFN12L, KCNMB2, CRB3, ZNF83, CATSPER2, KBTBD12, SLC44A4, LRTOMT,
FTLP10, MYOG, CIART, FBXO40, ZNF264, GATA3, TRUB2, MRO, PDE4C, KCNJ6, TRIM61, PRND, ABHD1, E2F3P2, C10orf67, RP11-586D19.1, CHRNA3, ARL5C, ZBTB8B, RIMKLA, DEMA1, CRIPTO, GPR27, MITD1, PPM1K
